POU4F1 (Homo sapiens): relations recorded in curated interaction databases

POU4F1 interacts with ESR1 (BioGRID/HPRD) [PMID 9448000]; EWSR1 (BioGRID/HPRD) [PMID 12432261]; MAPRE3 (IntAct/BioGRID) [PMID 32296183]; MKRN2 (BioGRID) [PMID 32460013]; NTHL1 (BioGRID) [PMID 33961781]; RIT2 (BioGRID/HPRD) [PMID 12934100]; S100A2 (BioGRID) [PMID 33961781].